Organism: Homo sapiens
Source: Harmonizome dataset HMDB Metabolites of Enzymes
Set type: metabolite
Association: protein-metabolite associations by manual literature curation
Measurement: association by literature curation

Genes (34):
APOA1, APOA4, APOA5, APOB, APOC3, APOE, CD36, CEL, CES1, CETP, CPT1A, CPT1B, CPT2, DGAT1, DGAT2, LIPA, LIPC, LIPE, LIPF, LIPG, LPL, MGLL, MOGAT1, MOGAT2, MOGAT3,
MTTP, P4HB, PLB1, PNLIP, PNLIPRP1, PNLIPRP2, PNPLA3, PNPLA4, SLC27A1

Set: TG(18:1(11Z)/22:2(13Z,16Z)/22:5(7Z,10Z,13Z,16Z,19Z))
Link: http://www.hmdb.ca/metabolites/HMDB49510
